Transcription factor: NCOA5 (nuclear receptor coactivator 5)
Species: Homo sapiens
Database: TransmiR v3, ChIP-seq

Level 1: binding at a predicted promoter (4):
- hsa-mir-7-3
- hsa-mir-4485
- hsa-mir-12136
- hsa-mir-4793
